# 15150091-Table3

Organism: Homo sapiens
Source: Harmonizome dataset GeneSigDB Published Gene Signatures
Set type: PubMedID
Association: gene-PubMedID associations by PubMedID of publication reporting gene signature
Measurement: association by data aggregation

Genes (38):
- CPE (carboxypeptidase E)
- NOTCH3 (notch receptor 3)
- MAP1A (microtubule associated protein 1A)
- NELL2 (neural EGFL like 2)
- PRSS3 (serine protease 3)
- GATA2 (GATA binding protein 2)
- S100A4 (S100 calcium binding protein A4)
- ZEB1 (zinc finger E-box binding homeobox 1)
- GSTM3 (glutathione S-transferase mu 3)
- PRAME (PRAME nuclear receptor transcriptional regulator)
- FSCN1 (fascin actin-bundling protein 1)
- CHN1 (chimerin 1)
- SSX3 (SSX family member 3)
- PTGER3 (prostaglandin E receptor 3)
- RAMP1 (receptor activity modifying protein 1)
- FADS2 (fatty acid desaturase 2)
- GP1BB (glycoprotein Ib platelet subunit beta)
- TLE4 (TLE family member 4, transcriptional corepressor)
- IER2 (immediate early response 2)
- TM7SF2 (transmembrane 7 superfamily member 2)
- PTN (pleiotrophin)
- BASP1 (brain abundant membrane attached signal protein 1)
- GATA3 (GATA binding protein 3)
- MDFI (MyoD family inhibitor)
- MAOA (monoamine oxidase A)
- EMILIN1 (elastin microfibril interfacer 1)
- PDGFRB (platelet derived growth factor receptor beta)
- KIFC1 (kinesin family member C1)
- APOC1 (apolipoprotein C1)
- TMT1A (thiol methyltransferase 1A)
- FADS1 (fatty acid desaturase 1)
- RTN1 (reticulon 1)
- PITX1 (paired like homeodomain 1)
- TMX4 (thioredoxin related transmembrane protein 4)
- PLCB3 (phospholipase C beta 3)
- UCHL1 (ubiquitin C-terminal hydrolase L1)
- ISG15 (ISG15 ubiquitin like modifier)
- UCP2 (uncoupling protein 2)

Study: PMID:15150091
Link: http://genesigdb.org/genesigdb/signaturedetail.jsp?signatureId=15150091-Table3
